Set: PMC3145766-pone.0022856.s007.xlsx-Down-reg-overrep-bp-BINGO-Unnamed 151
Species: Homo sapiens
Database: Enrichr library Rummagene signatures
Study: PMC3145766
Set type: gene sets mined from supplementary tables of open-access papers
Resource: https://rummagene.com/

Labelled down (11):
- YBX3 (Y-box binding protein 3)
- MRPS30 (mitochondrial ribosomal protein S30)
- CD2AP (CD2 associated protein)
- RPS26 (ribosomal protein S26)
- RGS10 (regulator of G protein signaling 10)
- RPS26P11 (ribosomal protein S26 pseudogene 11)
- SELENOV (selenoprotein V)
- PLCXD1 (phosphatidylinositol specific phospholipase C X domain containing 1)
- MMS19 (MMS19 cytosolic iron-sulfur assembly component)
- HPRT1 (hypoxanthine phosphoribosyltransferase 1)
- FBXO28 (F-box protein 28)
